SLCO1C1 (Homo sapiens): relations recorded in curated interaction databases

SLCO1C1 interacts with CIT (BioGRID) [PMID 31586073]; DLG1 (IntAct) [PMID 24550280]; NHERF4 (HPRD) [PMID 15553237]; SCRIB (IntAct) [PMID 24550280].